Organism: Homo sapiens
Source: Human Phenotype Ontology gene annotations

Genes with this phenotype in their diseases (2):
- ZEB2 (zinc finger E-box binding homeobox 2): Mowat-Wilson syndrome due to monosomy 2q22 (ORPHA:261537, occasional); Mowat-Wilson syndrome due to a ZEB2 point mutation (ORPHA:261552, occasional)
- TREX1 (three prime repair exonuclease 1): Retinal vasculopathy with cerebral leukoencephalopathy and systemic manifestations (ORPHA:247691, occasional)

Phenotype: Focal hypointensity of cerebral white matter on MRI
Identifier: HP:0040331
Parent terms: is a Focal white matter lesions; is a Hypointensity of cerebral white matter on MRI
